Set: Mouse Motor Cortex-cluster-Sst+ Calb2+ GABAergic Neuron
Species: Mus musculus
Database: Enrichr library Azimuth 2023
Set type: marker genes of a cell type
Resource: https://azimuth.hubmapconsortium.org/

Genes (9):
Nxph1 Galntl6 Ptprd Pcsk5 Grin3a Rgs6 Olfm3 Nkain3 Calb2
